# NONHSAG054811

Organism: Homo sapiens
Source: miEAA, NPInter mature

microRNAs (10):
hsa-miR-494-3p hsa-miR-4429 hsa-miR-495-3p hsa-miR-320b hsa-miR-320d hsa-miR-217-5p hsa-miR-320c hsa-miR-5688 hsa-miR-330-3p hsa-miR-613
